Phenotype: abnormal cerebrospinal fluid physiology
Species: Mus musculus
Database: Mouse Genome Informatics, Mammalian Phenotype annotations of single-gene genotypes
Description: any functional anomaly of the fluid that the occupies the subarachnoid space and the ventricular system around and inside the brain and spinal cord and/or its suspended elements
Identifier: MP:0021024
Parent terms: is a abnormal nervous system physiology
Child terms with annotated genes: abnormal cerebrospinal fluid production (1); abnormal cerebrospinal fluid flow (8)

Genes whose perturbation gives this phenotype (1):
- Ptpn20 (protein tyrosine phosphatase, non-receptor type 20): Ptpn20<em1Mmsk>/Ptpn20<em1Mmsk> PMID:35658898

Further genes annotated to more specific terms (9):
Ccdc39 Cetn2 Drc2 Ulk4 Pdcd6ip Katnip Trim71 Rsph9 Trp73
